PLAGL2 (PLAG1 like zinc finger 2)
Homo sapiens, ChEA3 tissue library, ovary

Content: genes co-expressed with the factor in samples of this tissue

Co-expressed genes (300):
CDV3P1, BCL9, SCAF4, STAU1, PIN4P1, FAM222B, ZBED3, HS3ST6, MEOX1, GNAS, DCAF7, HMGXB4, MARCKSL1, TARDBP, DRC10, LYAR, RP11-588L15.1, TM9SF4, CSTF1, TTI1, SERTAD2, TMEM81, AC019185.2, MKS1, ALG1L12P,
MTCL2, ZNF541, USP9YP3, SPDYE3, UBE2V1, TRIM26BP, TCF7L2, RP11-525E9.1, RP11-752P2.1, ZFP41, UBE2L2, CDC42BPG, MTND6P32, RAC1P5, AJ239321.3, RP11-108M12.2, RAB11FIP4, HIGD1AP9, NOL4L, ADAMTS5, CTC-512J12.7, AC133965.1, TRBV24-1, MTND3P12, USP21,
RP11-109M19.4, RP11-478C6.2, AC006262.11, KLF5, SLC44A2, RP11-260A9.1, RAMACL, GNRHR2P1, TRBV5-7, MAGED1, RP11-707O23.5, PNKD, TRBV7-4, SSBP3, MTND4P12, LYPLA2P3, ADNP, ZNF670, OR7E13P, PRSS2, RP11-1H15.1, CHRM4, CASP2, TRAV24, CLDN6,
MYBPC2, ENTREP2, CIRSR, ANKRD19P, TEAD3, RP11-810F22.1, USP41P, RPS26P31, AC003002.4, POPDC1, MEX3A, RP11-133N21.7, NAGK, C3orf49, RHEBP1, OR1R1, MPPED2, RP11-39E3.5, AC093166.3, WASH4P, MORC2, PARP2, TRBV15, ATP5F1AP4, ZNF454,
STOX2, GAPDHP21, GREP1, SPEN, RP11-301M17.1, MYF6, RPRD2, AC008155.1, RP11-397P13.6, GPC3, HOXA4, VANGL2, CTD-2555K7.3, CCDC186, RP11-758M4.3, CYP4F62P, KIF28P, OLFM2, SPDYE21, OR52E4, GCNT7, BCOR, MAML3, RP13-585F24.1, CEBPG,
PPM1AP1, PRUNE1, FGF18, WBP11, LAMP3, DYNLRB1, EMX2, ADAM20P1, SRRM1, RP3-511B24.5, MECP2, EPOR, ICAM2, H3P6, TRBV16, UBA52P6, RP11-288H12.3, ELL3, PIGT, PRDM2, YY1AP1, SUMO1P3, RP5-890O15.3, FAM218A, OR7A19P,
RP11-712B9.6, MYADM, HNRNPUL1, FRG1GP, KIAA1549, TFG, PCIF1, STK24P1, TNNT1, RPL36A-HNRNPH2, PBX2, MYH10, DVL3, AP000889.1, ZHX2, B4GALT5, RP11-259P15.4, TRO, CABLES2, ATP5PF, TMEM39A, FAM117A, ARMH4, UBE2NL, USP44,
HES1, WLS, CCNE1, ST6GALNAC1, CTBP2P8, SRMP2, RP11-341D18.6, ARHGEF34P, CTD-2301A4.3, RP11-157K17.5, IRF4, RP11-458F8.3, SAXO5, PNMA3, ZNF853, H3P26, XXBAC-B562F10.11, PVRIG2P, SAMD4B, CHSY1, NHSL3, DUS2, TP53BP2, AC114755.4, EIF4HP1,
IGKV1OR9-2, RP11-329A14.2, RP11-468H14.1, TSPYL3, COL26A1, ILF2, DYNC1I2P1, CRTC2, HMGB3P31, LRRC31, RP11-30K9.7, DKK2, TAF2, HNRNPH1P3, ADGRL2, SH3BP4, POLR2A, RP11-388B24.4, RP11-429H5.1, MAPRE1, FUZ, ASXL1, EDN3, ZNF833P, HPRT1P2,
RP11-958J22.2, TRIB1, RPS26P15, TMEM63C, AC104076.2, NOAZFP, KRT8P50, IFT57, KIAA0040, RP11-104D3.2, RP11-313E4.1, HNRNPH3, FHDC1, CSPG4P13, AC068137.13, RPLP0P11, CRKL, HNRNPA2B1, HS3ST5, TSPAN7, REP15, VDAC2P2, MFAP2, KCTD15, RP11-215P8.1,
RPSAP31, CIMAP1A, KCNQ2, ELMO2, AMOT, FFAR1, RBM38, NFIL3, OR3A2, RPS10P2, BEX4, UBAP2L, HSP90AB6P, RP11-759L5.2, STK35, RP11-322E11.1, CTB-85P21.1, RAB19, CCL26, EPS15L1, NCOA2, KIR2DS1, RP3-406A7.1, RAB7A, CTD-2369P2.12,
AP000322.53, CH507-396I9.3, PHACTR4, CTC-512J14.7, SAP130, DSCR4, RP11-481K9.4, PLEKHG1, KIR2DL5A, AC024592.12, CHD4, SLC25A23, KDM6B, RPL18AP7, GDF11, RP11-716A19.3, NCOA6, IPO9, PPL, NFATC2, SALL2, CCNK, CLGN, SLCO3A1, RCC2
